Sphingopyxis alaskensis RB2256: curated Gene Ontology annotations
Source: UniProt-GOA
Evidence codes: IDA direct assay; ISS sequence or structural similarity

L-tryptophan catabolic process (biological process, GO:0006569)
- kynB (Kynurenine formamidase): involved in, ISS

2-oxoglutarate-dependent dioxygenase activity (molecular function, GO:0016706)
- ectD (Ectoine dioxygenase): enables, IDA PMID:24714029

arylformamidase activity (molecular function, GO:0004061)
- kynB: enables, ISS

iron ion binding (molecular function, GO:0005506)
- ectD: enables, IDA PMID:24714029
